# mixed connective tissue disease

Organism: Mus musculus
Source: Rat Genome Database disease ontology annotations
Evidence codes: IMP mutant phenotype; ISO sequence orthology

A collagen disease that is considered an overlap of three diseases, systemic lupus erythematosus, scleroderma, and polymyositis with very high titers of circulating antinuclear antibody to a ribonucleoprotein antigen.

Genes annotated directly (8):
- Fas (Fas cell surface death receptor): ISO PMID:9182923
- Fbn1 (fibrillin 1): ISO PMID:10395706
- H2-Eb1 (histocompatibility 2, class II antigen E beta): ISO PMID:12559632
- Ifng (interferon gamma): ISO PMID:19684145
- Snrpb (small nuclear ribonucleoprotein B): ISO PMID:2968364
- Snrpc (U1 small nuclear ribonucleoprotein C): ISO PMID:10555891
- Tlr3 (toll-like receptor 3): IMP PMID:16453294
- Tnf (tumor necrosis factor): ISO PMID:19684145

Identifier: DOID:3492
Synonyms: connective tissue disease overlap syndrome; MCTD; mixed collagen vascular disease; Sharp Syndrome
Parent terms: is a autoimmune disease of musculoskeletal system; is a syndrome; is a primary immunodeficiency disease; is a collagen disease
